GPI anchor biosynthetic process
Gallus gallus, Gene Ontology annotations

The chemical reactions and pathways resulting in the formation of a glycosylphosphatidylinositol (GPI) anchor that attaches some membrane proteins to the lipid bilayer of the cell membrane. The phosphatidylinositol group is linked via the C-6 hydroxyl residue of inositol to a carbohydrate chain which is itself linked to the protein via an ethanolamine phosphate group, its amino group forming an amide linkage with the C-terminal carboxyl of the protein. Some GPI anchors have variants on this canonical linkage.

Identifier: GO:0006506
Synonyms: glycosylphosphatidylinositol biosynthesis; glycosylphosphatidylinositol biosynthetic process; GPI anchor anabolism; GPI anchor biosynthesis; GPI anchor formation; GPI anchor synthesis
Parent terms: is a GPI anchor metabolic process; is a glycolipid biosynthetic process; is a glycerophospholipid biosynthetic process; part of GPI anchored protein biosynthesis
Aspect: biological process
Evidence codes: IBA biological aspect of ancestor; IEA electronic annotation; ISS sequence or structural similarity

Genes annotated directly (5):
- ARV1 (ARV1 homolog, fatty acid homeostasis modulator): involved in, IBA
- CWH43 (cell wall biogenesis 43 C-terminal homolog): involved in, IBA
- PIGM (phosphatidylinositol glycan anchor biosynthesis class M): involved in, IEA; IBA; ISS
- PIGY (phosphatidylinositol glycan anchor biosynthesis class Y): involved in, IBA
- SLC30A5 (solute carrier family 30 member 5): acts upstream of positive effect, ISS

Genes annotated directly: involved in, IEA; IBA (9):
- PGAP4 (post-GPI attachment to proteins GalNAc transferase 4)
- PIGA (phosphatidylinositol glycan anchor biosynthesis class A)
- PIGC (phosphatidylinositol glycan anchor biosynthesis class C)
- PIGF (phosphatidylinositol glycan anchor biosynthesis class F)
- PIGG (phosphatidylinositol glycan anchor biosynthesis class G)
- PIGN (phosphatidylinositol glycan anchor biosynthesis class N)
- PIGO (phosphatidylinositol glycan anchor biosynthesis class O)
- PIGV (phosphatidylinositol glycan anchor biosynthesis class V)
- PIGW (phosphatidylinositol glycan anchor biosynthesis class W)

Genes annotated directly: involved in, IBA; IEA (4):
- PIGZ (phosphatidylinositol glycan anchor biosynthesis class Z)
- PGAP2 (post-GPI attachment to proteins 2)
- PIGP (phosphatidylinositol glycan anchor biosynthesis class P)
- PIGB (phosphatidylinositol glycan anchor biosynthesis class B)

Genes annotated directly: involved in, IEA (8):
DPM1 MPPE1 PGAP3 PIGH PIGL PIGQ PIGU PIGX
